microRNA set: oocyte development (GO:0048599)
Species: Rattus norvegicus
Database: miEAA, GO Annotations indirect mature

microRNAs (5):
- rno-miR-1-3p
- rno-miR-15b-5p
- rno-miR-16-5p
- rno-miR-200a-3p
- rno-miR-34a-5p
